membranous glomerulonephritis
Rattus norvegicus, Rat Genome Database disease ontology annotations

A type of glomerulonephritis that is characterized by the accumulation of immune deposits (COMPLEMENT MEMBRANE ATTACK COMPLEX) on the outer aspect of the GLOMERULAR BASEMENT MEMBRANE. It progresses from subepithelial dense deposits, to basement membrane reaction and eventual thickening of the basement membrane.

Identifier: DOID:10976
Synonyms: congenital membranous nephropathy due to fetomaternal anti-neutral endopeptidase alloimmunization; Extramembranous Glomerulopathy; Heymann Nephritis; idiopathic membranous glomerulonephritides; Idiopathic Membranous Glomerulonephritis; Idiopathic Membranous Nephropathy
Parent terms: is a glomerulonephritis; is a autoimmune disease
Evidence codes: IDA direct assay; IEP expression pattern; IMP mutant phenotype; ISO sequence orthology; TAS traceable author statement

Genes annotated directly (32):
- C3 (complement C3): IDA PMID:10729746; ISO from CTD PMID:25954969
- Rhoa (ras homolog family member A): IMP PMID:17376765
- Nphs2 (NPHS2 stomatin family member, podocin): IDA PMID:15882266
- Tslp (thymic stromal lymphopoietin): treatment, ISO PMID:11920357
- Cdkn1b (cyclin-dependent kinase inhibitor 1B): treatment, IEP PMID:24583340
- Gaa (alpha glucosidase): ISO from CTD PMID:15466083
- Sparc (secreted protein acidic and cysteine rich): IEP PMID:8943481
- RT1-Ba (RT1 class II, locus Ba): ISO from CTD PMID:11436868; ISO PMID:21323541
- Mmp9 (matrix metallopeptidase 9): IEP PMID:8613533
- Cfb (complement factor B): susceptibility, ISO PMID:3272818
- Lrp2 (LDL receptor related protein 2): IEP PMID:10919857
- A2m (alpha-2-macroglobulin): IEP PMID:9453001
- Apoa1 (apolipoprotein A1): ISO from CTD PMID:7900854
- Tbxas1 (thromboxane A synthase 1): IDA PMID:8982653
- Lrpap1 (LDL receptor related protein associated protein 1): IDA PMID:7723231; IEP PMID:7778686
- Cfh (complement factor H): IEP PMID:12911541
- Cd40lg (CD40 ligand): treatment, ISO PMID:17911451; ISO PMID:7564113
- Map3k5 (mitogen-activated protein kinase kinase kinase 5): IEP PMID:18178252
- Nqo1 (NAD(P)H quinone dehydrogenase 1): treatment, IDA PMID:28711658
- Cd40 (CD40 molecule): treatment, IMP PMID:23223173; ISO PMID:23223173
- Mme (membrane metallo-endopeptidase): ISO PMID:15464186
- Il1b (interleukin 1 beta): IDA PMID:20588061
- Alb (albumin): ISO from CTD PMID:11938814
- Ptpru (protein tyrosine phosphatase, receptor type, U): IEP PMID:17457373
- C7 (complement C7): IEP PMID:6241952
- RT1-Db1 (RT1 class II, locus Db1): ISO from CTD PMID:11436868
- Nphs1 (NPHS1 adhesion molecule, nephrin): IEP PMID:15882266
- Abca1 (ATP binding cassette subfamily A member 1): IEP PMID:12507911
- Plg (plasminogen): TAS PMID:1645711
- Tf (transferrin): ISO PMID:22328173
- Ptger3 (prostaglandin E receptor 3): IEP PMID:14636300
- Shh (sonic hedgehog signaling molecule): ISO PMID:24744439
